Organism: Mus musculus
Source: SMPDB, Enrichment Map gene sets
Note: members projected from human orthologs

Genes (8):
- Gnaq (guanine nucleotide binding protein, alpha q polypeptide)
- Gnb1 (guanine nucleotide binding protein (G protein), beta 1)
- Gng2 (guanine nucleotide binding protein (G protein), gamma 2)
- Hrh1 (histamine receptor H1)
- Itpr1 (inositol 1,4,5-trisphosphate receptor 1)
- Nfkb1 (nuclear factor of kappa light polypeptide gene enhancer in B cells 1, p105)
- Plcb1 (phospholipase C, beta 1)
- Prkcb (protein kinase C, beta)

Pathway: Rupatadine H1-Antihistamine Action
Identifier: SMP0060235
